Organism: Rattus norvegicus
Source: Gene Ontology annotations
Aspect: biological process
Further genes annotated only to more specific terms: 503
Evidence codes: IBA biological aspect of ancestor; IEA electronic annotation; IEP expression pattern; ISO sequence orthology; ISS sequence or structural similarity

Genes annotated directly (5):
- Krt12 (keratin 12): involved in, ISS; IBA; ISO
- Krt17 (keratin 17): acts upstream of or within, ISO | involved in, IBA
- Krt6c (keratin 6c): involved in, ISS
- Ripk4 (receptor-interacting serine-threonine kinase 4): involved in, IEA; ISO
- Timeless (timeless circadian regulator): involved in, IEP PMID:10963667; ISO

Genes annotated directly: involved in, IBA (23):
- Dag1 (dystroglycan 1)
- Greb1 (growth regulating estrogen receptor binding 1)
- Krt10 (keratin 10)
- Krt13 (keratin 13)
- Krt14 (keratin 14)
- Krt15 (keratin 15)
- Krt19 (keratin 19)
- Krt20 (keratin 20)
- Krt24 (keratin 24)
- Krt25 (keratin 25)
- Krt26 (keratin 26)
- Krt27 (keratin 27)
- Krt28 (keratin 28)
- Krt31 (keratin 31)
- Krt33a (keratin 33A)
- Krt35 (keratin 35)
- Krt39 (keratin 39)
- Krt40 (keratin 40)
- Krt42 (keratin 42)
- Krt9 (keratin 9)
- Sox10 (SRY-box transcription factor 10)
- Sox8 (SRY-box transcription factor 8)
- Sox9 (SRY-box transcription factor 9)

Genes annotated directly: acts upstream of or within, ISO (15):
- Wnt5a (Wnt family member 5A)
- Fras1 (Fraser extracellular matrix complex subunit 1)
- Tbx4 (T-box transcription factor 4)
- Hhex (hematopoietically expressed homeobox)
- Ca9 (carbonic anhydrase 9)
- Crygs (crystallin, gamma S)
- Fgfr3 (fibroblast growth factor receptor 3)
- Hoxa5 (homeo box A5)
- Ca2 (carbonic anhydrase 2)
- Pcdh15 (protocadherin related 15)
- Gli2 (GLI family zinc finger 2)
- Hoxb13 (homeo box B13)
- Frem2 (FRAS1 related extracellular matrix 2)
- Serpinb5 (serpin family B member 5)
- Tbx5 (T-box transcription factor 5)

Genes annotated directly: involved in, IEA (5):
Foxf1, Foxf2, Foxq1, Megf8, Yap1

Genes annotated directly: involved in, ISO (4):
Tnc, Enpp1, Vcl, Krt16

Shown not to apply (2):
- Cited2 (Cbp/p300 interacting transactivator with ED-rich tail 2)
- Cited1 (Cbp/p300 interacting transactivator with ED-rich tail 1)

GO term: morphogenesis of an epithelium
The process in which the anatomical structures of epithelia are generated and organized. An epithelium consists of closely packed cells arranged in one or more layers, that covers the outer surfaces of the body or lines any internal cavity or tube.
Identifier: GO:0002009
Synonyms: epithelium morphogenesis
Parent terms: is a tissue morphogenesis; part of epithelium development
Child terms with annotated genes: morphogenesis of a polarized epithelium (51); morphogenesis of an epithelial sheet (57); morphogenesis of an endothelium (16); morphogenesis of embryonic epithelium (180); morphogenesis of follicular epithelium (1); initiation of neural tube closure (1); epidermis morphogenesis (44); convergent extension (16); epithelial tube morphogenesis (376); morphogenesis of an epithelial fold (22); dichotomous subdivision of an epithelial terminal unit (11); lateral sprouting from an epithelium (9); prostate gland epithelium morphogenesis (29); morphogenesis of a branching epithelium (204); renal vesicle morphogenesis (12); nephron epithelium morphogenesis (81); thymus epithelium morphogenesis (2)
